GO term: pyrimidine ribonucleotide metabolic process
Species: Canis lupus familiaris
Database: Gene Ontology annotations
Description: The chemical reactions and pathways involving a pyrimidine ribonucleotide, a compound consisting of nucleoside (a pyrimidine base linked to a ribose sugar) esterified with a phosphate group at either the 3' or 5'-hydroxyl group of the sugar.
Identifier: GO:0009218
Synonyms: pyrimidine ribonucleotide metabolism
Parent terms: is a pyrimidine nucleotide metabolic process; is a ribonucleotide metabolic process
Child terms with annotated genes: pyrimidine ribonucleotide biosynthetic process (24); pyrimidine ribonucleotide catabolic process (6); CMP metabolic process (5); CTP metabolic process (22); TMP metabolic process (1); UDP metabolic process (8); UMP metabolic process (8); UTP metabolic process (15); CDP metabolic process (2)
Aspect: biological process
Evidence codes: IEA electronic annotation

Genes annotated directly (1):
- CDA (cytidine deaminase): involved in, IEA

Further genes annotated to more specific terms (30):
- A0A8I3NY31
- ENTPD7 (ectonucleoside triphosphate diphosphohydrolase 7)
- NME5 (NME/NM23 family member 5)
- A0A8I3NNM6
- DCK (deoxycytidine kinase)
- UCK1 (uridine-cytidine kinase 1)
- LOC102155863 (nucleoside diphosphate kinase A-like)
- LOC102151128 (nucleoside diphosphate kinase, mitochondrial-like)
- NME9 (NME/NM23 family member 9)
- DHODH (dihydroorotate dehydrogenase (quinone))
- CTPS2 (CTP synthase 2)
- ENTPD5 (ectonucleoside triphosphate diphosphohydrolase 5 (inactive))
- NME2 (non-metastatic cells 2, protein (NM23B) expressed in)
- UMPS (uridine monophosphate synthetase)
- NME4 (NME/NM23 nucleoside diphosphate kinase 4)
- DPYS (dihydropyrimidinase)
- UCK2 (uridine-cytidine kinase 2)
- CTPS1 (CTP synthase 1)
- CAD (carbamoyl-phosphate synthetase 2, aspartate transcarbamylase, and dihydroorotase)
- NME7 (NME/NM23 family member 7)
- ENTPD4 (ectonucleoside triphosphate diphosphohydrolase 4)
- NT5C (5', 3'-nucleotidase, cytosolic)
- NME6 (NME/NM23 nucleoside diphosphate kinase 6)
- A0A8I3PX73
- ENTPD6 (ectonucleoside triphosphate diphosphohydrolase 6)
- LOC483943 (nucleoside diphosphate kinase A-like)
- NME1 (non-metastatic cells 1, protein (NM23A) expressed in)
- UCKL1 (uridine-cytidine kinase 1 like 1)
- CMPK1 (cytidine/uridine monophosphate kinase 1)
- LOC102156116 (nucleoside diphosphate kinase A-like)
